Gene list: GOBP_SECONDARY_HEART_FIELD_SPECIFICATION
Species: Homo sapiens
Database: MSigDB 2026.2.Hs, GO biological process
Description: secondary heart field specification
Exact source: GO:0003139

Members (8):
- MESP1 (mesoderm posterior bHLH transcription factor 1)
- WNT11 (Wnt family member 11)
- WNT5A (Wnt family member 5A)
- BMP4 (bone morphogenetic protein 4)
- LRP2 (LDL receptor related protein 2)
- ISL1 (ISL LIM homeobox 1)
- FOXH1 (forkhead box H1)
- MEF2C (myocyte enhancer factor 2C)
